# TG(18:3(9Z,12Z,15Z)/20:3n6/o-18:0)

Organism: Homo sapiens
Source: Harmonizome dataset HMDB Metabolites of Enzymes
Set type: metabolite
Association: protein-metabolite associations by manual literature curation
Measurement: association by literature curation

Genes (34):
APOA1, APOA4, APOA5, APOB, APOC3, APOE, CD36, CEL, CES1, CETP, CPT1A, CPT1B, CPT2, DGAT1, DGAT2, LIPA, LIPC, LIPE, LIPF, LIPG, LPL, MGLL, MOGAT1, MOGAT2, MOGAT3,
MTTP, P4HB, PLB1, PNLIP, PNLIPRP1, PNLIPRP2, PNPLA3, PNPLA4, SLC27A1

Link: http://www.hmdb.ca/metabolites/HMDB55280
